Organism: Homo sapiens
Source: Enrichr library Tabula Sapiens
Set type: marker genes of a cell type
Resource: https://tabula-sapiens-portal.ds.czbiohub.org/

Genes (100):
AREG, B2M, BTG1, CCL3, CCL4, CCL5, CD69, CXCR4, DUSP2, EEF1A1, EIF1, FAU, FOS, FTH1, FTL, GNLY, H3-3B, HLA-A, HLA-B, HSP90AA1, IER2, IL7R, JUN, JUND, KLF2,
MT-ATP6, MT-CO1, MT-CO2, MT-CO3, MT-CYB, MT-ND1, MT-ND2, MT-ND3, MT-ND4, NACA, NFKBIA, PTMA, RACK1, RPL11, RPL12, RPL13A, RPL14, RPL15, RPL18, RPL18A, RPL19, RPL21, RPL26, RPL28, RPL29,
RPL3, RPL30, RPL32, RPL34, RPL35A, RPL36, RPL37, RPL37A, RPL39, RPL41, RPL5, RPL6, RPL7A, RPL8, RPL9, RPLP1, RPLP2, RPS13, RPS14, RPS15, RPS15A, RPS16, RPS18, RPS19, RPS2,
RPS21, RPS23, RPS24, RPS25, RPS27, RPS27A, RPS28, RPS29, RPS3, RPS3A, RPS4X, RPS5, RPS6, RPS7, RPS8, RPS9, SRGN, TMSB10, TMSB4X, TNFAIP3, TPT1, TSC22D3, TXNIP, ZFP36, ZFP36L2

Gene set: Lymph Node-nk Cell
